GO term: L-serine biosynthetic process
Species: Xenopus laevis
Database: Gene Ontology annotations
Description: The chemical reactions and pathways resulting in the formation of L-serine.
Identifier: GO:0006564
Synonyms: L-serine anabolism; L-serine biosynthesis; L-serine formation; L-serine synthesis
Parent terms: is a L-serine metabolic process; is a serine family amino acid biosynthetic process; is a proteinogenic amino acid biosynthetic process
Aspect: biological process
Evidence codes: IEA electronic annotation

Genes annotated directly: acts upstream of or within, IEA (6):
- phgdh.L (phosphoglycerate dehydrogenase L homeolog)
- phgdh.S (phosphoglycerate dehydrogenase S homeolog)
- psat1.L (phosphoserine aminotransferase 1 L homeolog)
- psat1.S (phosphoserine aminotransferase 1 S homeolog)
- psph.L (phosphoserine phosphatase L homeolog)
- psph.S (phosphoserine phosphatase S homeolog)
